# GATA12 binding targets

Organism: Arabidopsis thaliana
Source: Plant Cistrome DAP-seq (O'Malley et al. 2016)
Assay: DAP-seq on PCR-amplified, unmethylated leaf genomic DNA
Peaks: 863
Target rule: peak summit from 1,000 bp upstream to 200 bp downstream of the gene start

Genes with a peak near their start (261):
HSP91, AT5G57460, AT1G27710, MSRB7, MTO3, AT5G35926, AT59, AT2G01010, AT1G16790, AT5G14050, DEG16, AT3G43110, AT3G61010, NET1A, RCE1, BSMT1, PDIL5-2, AT2G41250, AT5G45290, AT1G02965, AT3G43432, AT3G46600, AT2G03930, AT5G24490, HSBP,
XRCC3, RS31a, AT4G01920, AT5G58450, AT1G80360, SUB1, AT4G12930, AT4G24380, SETH2, LCR53, TUA4, CLE14, AT1G02020, AT4G31420, EIF4B1, DL1C, AT4G18030, CNGC17, AT3G17400, AT1G50000, AT1G32650, AT4G24370, AT1G21327, AT5G43455, LCR75,
AT5G40040, AT3G61180, AT1G10400, AT3G56750, VAG2, SMT3, AT2G33950, AT4G12940, FDM3, AT2G24780, AT1G14430, TCP1, AT2G44060, CPK2, CLPX, AT5G39990, NAI2, AT5G62340, AT1G32660, SP1L3, AT1G54530, AT1G21738, GASA4, AT1G75960, AT5G49540,
GRF3, GTE2, RRP4, TUA2, AT4G19900, PPCK1, NUDT11, ATGRIP, AT1G62020, AT1G72030, COL3, ZIP4, ADK2, AT1G51400, AT3G62285, ACBP6, AT1G50575, MYB104, AT5G42530, FACE2, AT1G69510, SHM4, AT4G12640, ALS3, AT4G09190,
AT4G10265, HTA7, AT4G14272, AGD6, AT4G02540, MIR774a, WRKY36, AT3G14780, TUA3, MSRB9, MCC1, AT1G32220, AT4G29735, AT4G01200, ORC1B, AT3G53010, AT2G08986, BGLU22, PIN1AT, AT2G41360, EGY2, AT5G44585, AT1G71410, STR16, AT3G41979,
AT3G49720, MIR403, AT4G10260, AT3G54400, AT3G16650, MTHFR1, AT2G40280, AT1G74370, AT2G46560, AT5G24480, AT4G02725, AXS2, PEN2, AT3G18779, PR5, AT3G05220, MYB89, AT2G16586, AT4G12840, AT5G40645, KINESIN-13A, AT5G46630, AT1G26300, AT3G28715, AT3G55890,
AT4G18070, AT4G18060, AT3G50123, SYP124, AT1G60070, AT3G58860, UGP2, FZR3, AT2G21390, AT5G20885, ITPK4, AT2G01021, AT4G12270, SEP2, VAP27-1, AT1G04700, AT4G00390, CYP71A14, AT1G70270, AT3G16750, AT2G45780, NPX1, AT5G17190, CNX2, AT1G14070,
AT1G27540, AT1G61170, AT2G01020, NFXL2, AT5G47480, GNA1, BZIP53, AT1G04430, AT1G24300, MEE55, AT4G04601, AT4G03090, AT3G44428, AT5G39250, AT2G15240, AT5G02385, AT5G35740, SCD1, ABCI17, UGD3, AT4G17540, AT3G19508, DRL1, MUR1, AT3G46875,
AT5G14430, AT3G54120, AT5G65570, SCPL27, AT3G02510, TIC21, RPA70D, AT5G27967, AT5G58210, AT5G28740, AT5G34870, AT5G61620, CNX1, AT1G14650, AT1G76640, MIR859, CJD1, AT2G33430, AT3G62422, AT1G07070, AT2G39960, AGL104, GH9B5, AT2G01023, CSI1,
AT3G42786, AT5G47360, CYP79A4P, AT1G53660, AT3G43240, AT4G31430, AT2G17705, AT2G07687, AT3G62280, AT1G65907, GONST4, AT5G16300, AT4G38250, AT5G46020, AT5G61910, AT5G49250, AT5G10340, AT4G12850, AT3G01160, AT1G79100, UBQ1, AT5G17960, AT5G59945, AT2G01100, AT4G03150,
MIR822, AT1G14060, AGF1, SNM1, AT5G56120, AT5G26680, OXS3, AT5G59450, RAN3, AT1G11560, AT1G72020

Family: C2C2gata
Product: GATA transcription factor 12
GEO sample: GSM1925208
